Transcription factor: HOXA3 (homeobox A3)
Species: Homo sapiens
Database: ChEA3 tissue library, prostate
Content: genes co-expressed with the factor in samples of this tissue

Co-expressed genes (300):
RIOX1, RP11-392E22.9, ZFTA, NUS1P2, HOXA1, HOXA7, HOXA4, RP11-345F18.1, MGAM2, VXN, HOXA6, CHRFAM7A, GAPDHS, ULK4P3, LINC03040, E2F4, HOXB4, TMEM102, RP11-392E22.5, SLX1A, PYY2, XXBAC-BPG181B23.6, CALHM6, MELTF, ZSWIM9,
TRIL, SAPCD1, CCL27, TRIOBP, GBGT1, RBAK-RBAKDN, KCNE5, MT1A, C6orf47, RP11-403F21.4, PCBP1, DONSON, ULK4P1, PDPR, PRSS51, TRIM26BP, HOXB7, GOLGA8H, HCG22, GPR146, IFITM4P, SULT1A3, ZFP92, KCNK15, MTTP,
AKR1B1, GPS2, YWHAEP7, CHSY3, MICE, LEMD1, HCG27, RASA4DP, CYP4F25P, HCG9P5, KRT8P47, BDNF, GS1-259H13.13, ACOT6, CSPG4P11, TRBV27, NRG2, LRCOL1, SLC38A3, CCDC192, CDX1, CSH2, WHR1B, ABHD16A, ALPP,
CHST4, RP11-145E5.5, NINJ2, DEFB109A, RPL23AP1, SAA2-SAA4, RP11-212P7.1, CDKN2A, RP11-402G3.3, FOXD1, AC011043.2, AC011841.1, NUP210P3, AC073135.8, CICP6, MRPL42P4, CCDC175, CLPSL2, UBE2Q2P16, SULT1A2, AGAP13P, HOXA2, RP11-119D9.4, OR2A1, ALDH3B1,
CTD-2575K13.6, PCBP2P1, WEE2, RP4-777O23.3, TRGV8, TSSK1B, RP11-215A19.2, PA2G4P4, GOLGA2P2Y, LIAT1, RP11-697N18.3, AC023908.1, TRGV2, HLA-J, ULK4P2, ZNF705A, LBX2, PPP1R9B, CTXN2, CICP4, FIGNL2, PFN1P3, TMEM247, DEFB109D, CHMP4A,
RP11-23J9.6, PDE4DIPP4, CTXND1, HOXA9, OR2A4, SRP54-AS1, VPS11, SPDYE18, RP11-113C12.4, RP4-614O4.11, RP11-166N6.3, ANKRD20A18P, GPR79P, LDC1P, EEF1DP2, SDHAP1, CTD-2313N18.7, DMBT1, ZNF705EP, RPL13P6, AP002884.2, MOXD2P, ADAD2, RP11-182J1.14, SMIM2,
RP11-529H20.3, NUDT7, INHCAP, RPSAP41, CASP8AP2, CAPN3, CAVIN2, FAM90A2P, CTC-250P20.2, AC055876.1, RP11-551L14.8, CSH1, NAB1, RP11-506K19.1, POLR1H, AC016582.2, OR2A42, RP11-195F19.5, ALPI, RP11-15B24.3, AC025263.3, GLUD1P6, RP1-37E16.12, RP11-303G3.6, PPP1R2P1,
ZNF629, REG3A, RP11-64D22.5, RP11-141C7.5, PARP4P3, RP11-433C9.3, FAM238B, RP11-481L19.3, RP11-192I24.1, DEFB131A, RP13-33H18.1, WFIKKN2, WSCD1, SIGLEC6, IGKJ2, RP11-1221G12.2, AC007228.8, ENPP7P4, CDRT15, RP11-123K3.4, RP11-382B18.5, RP11-403P17.5, DEFB109B, PCBP2, SIGLEC22P,
GOLGA8M, GOLGA8O, IDSP1, ABCB1, XX-FW81066F1.2, FUT4, RP11-586K12.13, ZNF512, TRDC, RPL23AP51, RP11-81A22.5, UBE2Q2P6, RP11-343C2.7, HSFY2, CTD-2285G11.1, AC093724.2, RP1-172N19.1, AC004381.8, RP11-77K12.5, RP5-937E21.8, TBC1D26, CSPG4P5, RP11-605P22.1, RP13-228J13.10, RP11-69H7.2,
RP11-23J9.7, GPAA1P1, OR7E12P, C5orf67, UBE2L4, ARSLP1, RP11-536C10.20, CLDN34, ENPP7P7, RP3-370M22.8, ENPP7P1, AC010642.2, PGA5, RP11-157L3.6, OR8T1P, BMS1P21, ANKRD18CP, IGKJ1, POM121L9P, ZCCHC18, RP11-474N8.9, CTD-2104P17.1, RAB40AL, RP11-236F9.2, FAM187B2P,
RP11-402G3.5, FAM238A, CSPG4P13, OR6E1P, RP11-795F19.5, NCOR1P1, BPIFB9P, GS1-600G8.4, HMGB3P20, FAM86KP, RP11-403I13.4, BMS1P7, CTD-2547E10.6, RP11-844P9.2, AC005779.2, RP11-100G15.10, RBMY2BP, ANKFN1, ZNF718, MRPL35P3, RP11-342A23.1, AP005242.1, AC090774.2, RP11-727A23.8, RP11-404P21.9,
FAM74A3, STAC3, RP11-1223D19.1, CYP4A26P, IL21, AC093063.2, RP11-407P15.1, WASHC2FP, CTD-2649C14.1, FBP2, LRFN4, RP4-809F18.1, RP11-508N22.9, RP11-260N14.1, RP11-885B4.2, NPM1P23, NLRP3P1, ENDOU, XXBAC-BPG32J3.20, KLF17P2, AL365273.1, AC073464.7, RP11-193F5.4, MRPS31P4, CLCP1
